Organism: Candida dubliniensis CD36
Source: Gene Ontology annotations
Aspect: biological process
Evidence codes: IEA electronic annotation

Genes annotated directly: acts upstream of or within, IEA (28):
- MES1 (methionine--tRNA ligase)
- MST1 (threonine--tRNA ligase)
- GRS1 (glycine--tRNA ligase)
- SES1 (serine--tRNA ligase)
- GLN4 (glutamine--tRNA ligase)
- CD36_12110 (cysteine--tRNA ligase)
- CD36_60340 (putative serine--tRNA ligase)
- NAM2 (leucine--tRNA ligase)
- ILS1 (isoleucine--tRNA ligase)
- GUS1 (glutamate--tRNA ligase)
- CD36_73280 (proline--tRNA ligase)
- MSM1 (methionine--tRNA ligase)
- CD36_28550 (isoleucine--tRNA ligase)
- MSK1 (lysine--tRNA ligase)
- VAS1 (valine--tRNA ligase)
- CD36_73300 (asparagine--tRNA ligase)
- DPS1-1 (aspartate--tRNA ligase)
- CDC60 (leucine--tRNA ligase)
- CD36_03790 (aspartate--tRNA ligase)
- DED81 (asparagine--tRNA ligase)
- TYS1 (tyrosine--tRNA ligase)
- KRS1 (lysine--tRNA ligase)
- THS1 (threonine--tRNA ligase)
- MSW1 (tryptophan--tRNA ligase)
- CD36_61150 (tyrosine--tRNA ligase)
- WRS1 (tryptophan--tRNA ligase)
- PRS (putative proline--tRNA ligase)
- CD36_01400 (arginine--tRNA ligase)

Further genes annotated to more specific terms (3):
- CD36_11480 (putative alanine--tRNA ligase)
- CD36_28230 (glutamate--tRNA ligase)
- MSF1 (phenylalanine--tRNA ligase)

GO term: tRNA aminoacylation for protein translation
The synthesis of aminoacyl tRNA by the formation of an ester bond between the 3'-hydroxyl group of the most 3' adenosine of the tRNA and the alpha carboxylic acid group of an amino acid, to be used in ribosome-mediated polypeptide synthesis.
Identifier: GO:0006418
Parent terms: is a tRNA aminoacylation; part of translation
Child terms with annotated genes: alanyl-tRNA aminoacylation (1); glutamyl-tRNA aminoacylation (1); isoleucyl-tRNA aminoacylation (1); lysyl-tRNA aminoacylation (1); phenylalanyl-tRNA aminoacylation (1); prolyl-tRNA aminoacylation (1); seryl-tRNA aminoacylation (1); threonyl-tRNA aminoacylation (1); tryptophanyl-tRNA aminoacylation (2); tyrosyl-tRNA aminoacylation (1)
